Organism: Homo sapiens
Source: Enrichr library ClinVar 2025
Set type: genes associated with a disease
Resource: https://www.ncbi.nlm.nih.gov/clinvar/

Genes (14):
- ACD (ACD shelterin complex subunit and telomerase recruitment factor)
- CLN3 (CLN3 lysosomal/endosomal transmembrane protein, battenin)
- CLN5 (CLN5 lysosomal BMP synthase)
- CLN6 (CLN6 transmembrane ER protein)
- CLN8 (CLN8 transmembrane ER and ERGIC protein)
- CTSD (cathepsin D)
- CTSF (cathepsin F)
- DNAJC5 (DnaJ heat shock protein family (Hsp40) member C5)
- FAM171A2 (family with sequence similarity 171 member A2)
- GRN (granulin precursor)
- KCTD7 (potassium channel tetramerization domain containing 7)
- MEFV (MEFV innate immunity regulator, pyrin)
- MFSD8 (major facilitator superfamily domain containing 8)
- PPT1 (palmitoyl-protein thioesterase 1)

Gene set: NEURONAL CEROID LIPOFUSCINOSIS
